Structure: adult hindgut
Species: Drosophila melanogaster
Database: Alliance of Genome Resources curated wild-type expression
Description: Posterior part of the of the adult alimentary canal, extending from the posterior end of the midgut, where the Malpighian tubules meet, to the rectum, including the rectal pouch and rectal papillae (Miller, 1950; Skaer, 1993; Demerec, 1994). It has a characteristic loop morphology that forms independently of the rotation of the genitalia (Gonzalez-Morales et al., 2015).
Identifier: FBbt:00003143
Parent terms: is a hindgut; is a posterior ectoderm derivative; part of adult gut
Child terms with annotated genes: adult posterior hindgut (11); adult anterior hindgut (3); adult anal pad (2); adult pylorus (2); adult hindgut muscle cell (1)

Genes expressed here (33):
- PGRP-LA (Peptidoglycan recognition protein LA): (adult stage, RT-PCR) PMID:23922788
- NPFR (Neuropeptide F receptor): (adult stage, immunohistochemistry) PMID:18972134
- Dh31-R (Diuretic hormone 31 Receptor): (adult stage, immunohistochemistry) PMID:18972134
- Cyp301a1 (Cytochrome P450 301a1): (pharate adult stage P11, RNA in situ) PMID:22574182; (pharate adult stage P15(i), RNA in situ) PMID:22574182; 15 more
- Nha1 (Na[+]/H[+] hydrogen antiporter 1): (adult stage, RNA in situ) PMID:18628302
- Ddc (Dopa decarboxylase): (adult stage, immunohistochemistry) PMID:3297852
- Ilp7 (Insulin-like peptide 7): (adult stage, immunohistochemistry) PMID:18336071
- AstA-R2 (Allatostatin A receptor 2): (adult stage, immunohistochemistry) PMID:18972134
- Vha44 (Vacuolar H[+] ATPase 44kD subunit): (adult stage, RNA in situ) PMID:15855386
- to (takeout): (adult stage, in situ reporter) PMID:18840359
- sNPF-R (short neuropeptide F receptor): (adult stage, immunohistochemistry) PMID:18972134
- AstA (Allatostatin A): (adult stage, in situ reporter) PMID:22345563
- per (period): (adult stage, immunohistochemistry) PMID:22217096
- Lgr3 (Leucine-rich repeat-containing G protein-coupled receptor 3): (adult stage, RT-PCR) PMID:25064813
- Vha55 (Vacuolar H[+]-ATPase 55kD subunit): (adult stage, RNA in situ) PMID:15855386
- Lgr4 (Leucine-rich repeat-containing G protein-coupled receptor 4): (adult stage, RT-PCR) PMID:25064813
- Octbeta3R (Octopamine beta3 receptor): (adult stage, in situ reporter) PMID:25743690
- byn (brachyenteron): (adult stage, in situ reporter) PMID:19699165
- Vha26 (Vacuolar H[+]-ATPase 26kD subunit): (adult stage, RNA in situ) PMID:15855386
- cry (cryptochrome): (adult stage, in situ reporter) PMID:28781048
- kcc (kazachoc): (adult stage, RT-PCR) PMID:12864912
- bib (big brain): (adult stage, immunohistochemistry) PMID:18760387; (adult stage, in situ reporter) PMID:18760387
- eve (even skipped): (adult stage, in situ reporter) PMID:21195352
- TyrR (Tyramine receptor): (adult stage, RT-PCR) PMID:25743690
- Nhe1 (Na[+]/H[+] hydrogen exchanger 1): (adult stage, immunohistochemistry) PMID:18628302
- Octbeta2R (Octopamine beta2 receptor): (adult stage, RT-PCR) PMID:25743690
- vvl (ventral veins lacking): (adult stage, protein expression) PMID:20457811
- EcR (Ecdysone receptor): (adult stage, immunohistochemistry) PMID:21507325
- Egfr (Epidermal growth factor receptor): (pupal stage, RNA in situ) PMID:1674921
- TyrRII (Tyramine receptor II): (adult stage, RT-PCR) PMID:25743690
- Vha100-2 (Vacuolar H[+] ATPase 100kD subunit 2): (adult stage, RNA in situ) PMID:15855386
- Nha2 (Na[+]/H[+] hydrogen antiporter 2): (adult stage, RNA in situ) PMID:18628302
- VhaAC39-1 (Vacuolar H[+] ATPase AC39 subunit 1): (adult stage, RNA in situ) PMID:15855386

Further genes annotated to more specific terms (7):
- upd3 (unpaired 3)
- yin (yin)
- RYa (RYamide)
- dsx (doublesex)
- otp (orthopedia)
- Lkr (Leucokinin receptor)
- wg (wingless)
